# Slc30 family of zinc transporters (SLC30)

Organism: Drosophila melanogaster
Source: FlyBase gene groups

Members (7):
ZnT63C, ZnT77C, ZnT49B, ZnT86D, ZnT33D, ZnT41F, ZnT35C

Identifier: FBgg0000665
Parent terms: subgroup of Transmembrane carrier proteins (SLC)
